Organism: Mus musculus
Source: miEAA, miRWalk GO mature

microRNAs (42):
mmu-miR-133a-3p, mmu-miR-126a-3p, mmu-miR-1a-3p, mmu-miR-103-3p, mmu-miR-126a-5p, mmu-miR-124-3p, mmu-miR-27b-3p, mmu-miR-16-5p, mmu-miR-128-3p, mmu-miR-136-5p, mmu-miR-17-5p, mmu-miR-26b-5p, mmu-miR-219a-5p, mmu-miR-19b-3p, mmu-miR-139-5p, mmu-miR-149-5p, mmu-miR-34b-5p, mmu-miR-9-5p, mmu-miR-34c-5p, mmu-miR-324-3p, mmu-miR-486a-5p, mmu-miR-375-3p, mmu-miR-471-5p, mmu-miR-181a-5p, mmu-miR-26a-5p,
mmu-miR-425-5p, mmu-miR-495-3p, mmu-miR-24-3p, mmu-miR-541-5p, mmu-miR-145a-5p, mmu-miR-301b-3p, mmu-miR-7b-5p, mmu-miR-190a-5p, mmu-miR-758-3p, mmu-miR-297a-5p, mmu-miR-340-5p, mmu-miR-155-5p, mmu-miR-122-5p, mmu-miR-15a-5p, mmu-miR-34a-5p, mmu-miR-223-3p, mmu-miR-134-5p

microRNA set: GO0003705 rna polymerase ii distal enhancer sequence specific dna binding transcription factor activity
